# D-glucose transmembrane transporter activity

Organism: Sus scrofa
Source: Gene Ontology annotations
Aspect: molecular function
Evidence codes: IBA biological aspect of ancestor; IEA electronic annotation; ISS sequence or structural similarity

Enables the transfer of the D-enantiomer of the hexose monosaccharide glucose from one side of a membrane to the other.

Genes annotated directly (8):
- SLC2A12 (solute carrier family 2 member 12): enables, IBA
- SLC2A2 (solute carrier family 2 member 2): enables, IEA; IBA; ISS
- SLC2A1 (solute carrier family 2 member 1): enables, IEA; ISS; IBA
- SLC2A3 (solute carrier family 2 member 3): enables, IEA; ISS; IBA
- SLC5A1 (solute carrier family 5 member 1): enables, IEA
- FDFT1 (farnesyl-diphosphate farnesyltransferase 1): enables, IEA
- SLC2A5 (solute carrier family 2 member 5): enables, IBA
- SLC2A4 (solute carrier family 2 member 4): enables, IEA; IBA; ISS

Genes annotated directly: enables, IBA; IEA (5):
- SLC2A11 (solute carrier family 2 member 11)
- SLC2A10 (solute carrier family 2 member 10)
- SLC2A7 (solute carrier family 2 member 7)
- SLC2A9 (solute carrier family 2 member 9)
- SLC2A8 (solute carrier family 2 member 8)

Further genes annotated to more specific terms (6):
SLC45A1, SLC45A2, SLC5A11, SLC5A2, SLC5A3, SLC5A4

Identifier: GO:0055056
Parent terms: is a hexose transmembrane transporter activity
Child terms with annotated genes: D-glucose:proton symporter activity (2); D-glucose:sodium symporter activity (5); D-glucose uniporter activity (1)
